Organism: Homo sapiens
Source: miEAA, miRPathDB GO Biological process mature

microRNAs (1):
- hsa-miR-451a

microRNA set: acid secretion
